Organism: Bos taurus
Source: Gene Ontology annotations
Aspect: molecular function
Evidence codes: IBA biological aspect of ancestor; IEA electronic annotation

Genes annotated directly (5):
- SLC25A38 (solute carrier family 25 member 38): enables, IEA; IBA
- SLC32A1 (solute carrier family 32 member 1): enables, IBA; IEA
- SLC36A1 (solute carrier family 36 member 1): enables, IEA
- SLC36A2 (solute carrier family 36 member 2): enables, IBA; IEA
- SLC38A5 (solute carrier family 38 member 5): enables, IBA

Further genes annotated to more specific terms (4):
SLC38A2 SLC6A17 SLC6A5 SLC6A9

GO term: glycine transmembrane transporter activity
Enables the transfer of glycine from one side of a membrane to the other. Glycine is aminoethanoic acid.
Identifier: GO:0015187
Parent terms: is a neutral L-amino acid transmembrane transporter activity; is a carboxylic acid transmembrane transporter activity
Child terms with annotated genes: glycine:sodium symporter activity (4); glycine:proton antiporter activity (1)
